Gene set: hsa-miR-4781-5p
Species: Homo sapiens
Database: Harmonizome dataset TargetScan Predicted Conserved microRNA Targets
Link: http://www.targetscan.org/cgi-bin/targetscan/vert_70/targetscan.cgi?mirg=hsa-miR-4781-5p
Set type: microRNA
Association: target gene-microRNA associations predicted using conserved miRNA seed sequences
Measurement: association by computational motif search

Genes (9):
MEX3A, HOXB8, SPEG, NETO1, HS3ST4, LRP3, ZNF513, NFIX, ZFTA
